hsa-miR-299-3p
Homo sapiens, Harmonizome dataset TargetScan Predicted Nonconserved microRNA Targets

Link: http://www.targetscan.org/cgi-bin/targetscan/vert_70/targetscan.cgi?mirg=hsa-miR-299-3p
Set type: microRNA
Association: target gene-microRNA associations predicted using nonconserved miRNA seed sequences
Measurement: association by computational motif search

Genes (339):
SERPINB4, ARL6IP5, IKBIP, HSF2BP, FAM220A, SYTL5, AGBL2, EIF2S3, RUMY2, EPG5, SLC19A1, USP48, TRIM64B, DKK2, SERPINB3, UGT3A2, SLC17A1, FRMD6, RUMY4, C1RL, TNFSF12, RNF146, ZNRF2, TRIM64, DNAH8,
RGS14, PGCKA1, OPN3, KRT10-AS1, SGSM1, OR2H1, UHRF2, CLSTN1, MAPK8IP3, ZXDB, F13A1, RAB7A, ZBTB9, NDST2, OLFML1, RAB6C, FBXO9, CT55, GNPNAT1, BTBD19, LNP1, PDE3A, PECAM1, FANCD2OS, KRTAP2-3,
STN1, TGIF1, TPM4, SYNJ2BP-COX16, COX16, HSPB7, PAX9, LAYN, OXTR, RAB5A, GPR55, KCNN3, KALRN, MSL3, BPNT2, BAALC, SLC6A4, POU5F1, CTDSP1, PPP1R2, REXO1L1P, HSPB3, DISC1, PMPCB, POU5F1B,
TBX15, BRD3, ELAC2, CYCS, KDM2B, RSL1D1, DIPK2B, ACACA, FOXN1, DDIT3, TMED2, ZC4H2, LINC02897, CENPT, PALB2, EEF1A1, RILPL1, POFUT3, PPHLN1, TRIM27, KCTD15, KCNIP3, SLC39A8, MDFIC, EDDM3A,
ETV3L, RAB23, SLC16A7, PCSK7, LRRC56, NOTCH2NLA, ZNF155, SART1, PAXIP1, MAGT1, FXN, CFAP74, MEP1A, DMC1, ZBTB10, RFXAP, CLIC5, ZZEF1, TET2, HMGCLL1, NEUROD6, C3orf38, DCN, ANK3, PPP2R3A,
WWP2, POLR2C, AIDA, ZBTB24, PRELP, MYT1L, NXPE1, PIGN, SMTN, RPAIN, PKIA, KRTAP19-3, ZNF606, FBP2, MTRR, SNW1, KNTC1, ZNF10, DMGDH, ESRRG, PDE6A, PARPBP, GNG2, GPR158, TSHZ1,
HDAC8, OSBPL8, RAG2, TERT, C12orf43, ZNF44, HNRNPA0, HCP5, C19orf84, PTPN20, FLG2, CTBS, PRSS12, EPB41L2, YIPF3, STX12, CCDC110, HYCC2, SLC26A11, MADD, SNAP29, KLHL31, GGACT, ANKRD49, LYRM7,
TOP1, CD164, SPR, CARD14, KRT39, CLGN, PUS7L, PDPK1, HAO2, GLI3, PTPRG, MAP3K7CL, OAS3, BAZ1B, SCG5, RAB11FIP3, FAM218A, TNFAIP8L2-SCNM1, KLRD1, COL19A1, IQCK, DNM3, KPNA3, RNF39, TMOD3,
ZNF561, ICAM1, PPL, TBCK, TMEM154, SLC38A12, PITPNA, SCNM1, VPS26B, COLGALT2, ZNF320, ARHGEF11, FBXL5, TENT4A, PPM1A, MDGA1, FAM149A, PPP3R1, ADA2, GALP, NR1I2, ZNF799, DCLK1, PRMT3, STK38,
STX7, USP46, SHC1, ZDHHC3, USP24, SLC17A8, SMAD5, CAP1, SCRN3, PRPS1, KDM5B, SEMA6A, EIF4E3, CTNNA1, SCFD2, CSNK1A1L, EDN1, SH3PXD2B, SLC8A2, SLC4A1, THEMIS, ALS2, TSHZ2, ZNF443, MICAL3,
PAPOLA, APLN, RGS4, MIR646HG, PMP22, ERF, KANSL1L, GRM8, VSIG1, POLA1, MPZL2, DTX3, PITPNB, GSE1, MTMR7, DLGAP1, SHOC2, KRTAP2-4, C6orf141, RTKN, CD47, SLC46A3, PGAM4, KRABD3, CIMAP3,
ANK1, RAB6D, PIGR, NTRK2, GLYAT, NT5C2, TBC1D5, MED13L, PGAM1, DOCK4, SRGAP3, SLCO2B1, UMPS, ZNF705D, IGFL3, ARHGEF28, GRPEL2, SMIM12, PLTP, BCL11A, CNNM1, SUMO3, PARP12, SCGB1C1, SUSD6,
LUC7L3, TMEM200A, SPINT3, LAPTM4B, ANGEL2, LY6G5B, USP37, PPP1R3B, SCLY, ZMYND11, C3orf70, CPM, SOX1, ADD2, KRT38, DPP8, AUNIP, KCNMA1, CERS5, RBFA, RCAN3, FRAS1, VWA2, GALNT14, TOMM22,
TMEM52B, IMMP2L, SNX16, TNPO1, CASR, ASB15, ZBTB8A, DVL3, MIB1, CD93, FAXC, VAV3, B3GNT3, TLCD4
